Organism: Xenopus laevis
Source: Gene Ontology annotations
Aspect: biological process
Evidence codes: IEA electronic annotation

Genes annotated directly (1):
- tefm.L: acts upstream of or within, IEA

GO term: transcription elongation by mitochondrial RNA polymerase
The extension of an RNA molecule after transcription initiation and promoter clearance at mitochondrial promoter by the addition of ribonucleotides catalyzed by a mitchondrial RNA polymerase.
Identifier: GO:0006392
Synonyms: RNA elongation from mitochondrial promoter; transcription elongation from mitochondrial promoter
Parent terms: is a mitochondrial RNA metabolic process; is a DNA-templated transcription elongation; part of mitochondrial transcription
